INTERFERON BETA 1B
Homo sapiens, Enrichr library DGIdb Drug Targets 2024

Set type: protein targets of a drug or compound
Resource: https://dgidb.org/

Genes (9):
IFNAR2, IL2RA, IL2, HLA-DQA1, IRF6, CD58, IFNAR1, FHIT, GAPVD1
